TEAD4 K562 HG19
Homo sapiens, ChEA3, ENCODE ChIP-seq library

Content: genes bound by the factor in one ENCODE ChIP-seq experiment

Putative targets (1246):
SAT1, ZBTB26, JMJD4, BCCIP, MRPL30, TUBGCP6, IFT38, MLF1, COX17, RPS24, RAP2B, METTL1, IK, RWDD1, SLC26A2, ZNF213, PIGG, ATG14, MIR3124, ZNF589, SIRT4, RBM34, RBM14, TTC31, VTA1,
NUDT1, LARS1, MIR4754, EIF2B1, ZNF510, DHDDS, USP2, ITGB3BP, ETNK1, TMEM39B, ZNF391, GEMIN5, IER2, SULT1A2, MRPL44, CDC16, HIGD2A, WDR31, IFT56, NFKBIA, PLAAT3, FAM13A, PNRC2, WASHC5, MRPS2,
IFT70A, NR1H2, SYS1, EPN1, KCTD20, ART4, PCID2, EXOSC4, RFXANK, FAF2, GPATCH4, FUNDC1, ZKSCAN2, EIPR1, SLC25A38, NUSAP1, APOBEC3C, ZCCHC9, CCDC121, SURF6, UFD1, SLC60A2, TMEM102, NEMP2, DMAC2,
TMEM216, ELOF1, UBE2F, NDUFA12, SFT2D3, DCAF10, RIF1, CLDND1, RPS11, YIPF2, USP8, KLHL7, IGBP1, KIAA1586, CBLL1, GRHPR, NEU3, UMPS, HOOK2, PHF19, MIB2, STIL, SREK1, USP14, NIP7,
UTP18, SSBP2, LDHA, ZBED11, FCRLA, KDM3B, RANBP6, BRF2, RAD51AP1, RNF216P1, TEAD1, NBR2, NSUN6, PRPF6, MAP4, H6PD, MED15, DNM1L, THAP5, IRF9, NDUFB10, SLC35A4, RPL10A, PRPF4, TAF7,
ALDOA, IFT46, NADK2, BEST1, POLR2J, SPTA1, TATDN3, MOCOS, EMG1, PMVK, RIT1, CNOT2, OSBPL8, F8, GATC, RRP8, DTL, RANBP1, BLCAP, PSMD7, GFM1, PXT1, CT45A6, NOP10, AP2M1,
SLC11A2, MAML3, ZNF805, GATAD1, TMEM170A, PPOX, IL9R, CASC3, ABCB7, ARFRP1, PFDN4, KLHDC3, NOP14, DNAAF11, TCTN3, THOC2, KCTD5, MRPL33, ALG10B, ATP6V0B, DQX1, MBD2, SPOP, MRPL47, NOSIP,
NOC4L, CTSH, YIPF3, RSF1, DOHH, GEMIN8P4, TOMM34, DNAJC11, ACP2, UBE2T, SBDS, MTFR2, MBTPS2, LRRC59, ZNF251, SDAD1, CUL4A, MRPL38, CCR4, PSMB4, VMP1, MRPS27, NDUFB6, DEPDC1B, GARS1,
CALM1, ZNF581, SLC2A1, TSNAX-DISC1, RPL7L1, PRKAA1, PSMA3, RBM48, CGGBP1, VPS13B, RBMXL1, MTMR14, LYSMD3, NDUFS1, TXLNA, COG3, TUBB4B, PSPH, ME1, STAT2, KAT7, KANSL3, ATP5ME, GPATCH8, CYB561D1,
DDX21, MRPS15, THAP9, NOP58, PPWD1, RPP40, AGGF1, ATG4C, CCDC50, ENTPD3-AS1, NOM1, CPSF2, CLASP2, ZNF300, ATIC, TUBGCP3, RNF114, S100A13, GAR1, WDR83OS, CRELD1, TMEM209, NR2C1, ORC3, MIR4690,
FBXW8, MRPL45P2, CYB5D1, USP1, PSMC3, ETV1, FOXM1, ESCO1, CRY2, NFYB, ANKS3, HNRNPH2, COMTD1, METTL2A, ZNF644, KYAT3, CRBN, CWF19L1, VTRNA1-3, POLR1F, IDH3B, HSPE1-MOB4, POLE3, TAF2, CUL7,
ETFDH, DYRK1B, GINS3, SRPRA, B9D2, COPA, PUS7, RNF166, ANAPC2, AKAP9, MAPK1IP1L, CCNB1, INTS10, TARDBP, ZNF140, CCDC28A, BANF1, PCM1, COPE, DCP1A, TACO1, UGGT1, CCDC126, H2AZ1, MAP3K6,
WDR43, NUP214, AQR, HNRNPUL1, TTC21A, SLC61A1, ZNF300P1, ATP5MC3, RPL13AP5, JPX, IFT80, ZNF331, SETD6, POC1A, ZNF576, NCOA3, SAT2, AHCYL1, DDX51, RMRP, SNX3, VPS36, CCDC137, PGGT1B, FAF1,
COPS7B, LSM6, RAB28, SACK1D, PFKFB2, RPS10-NUDT3, SLC35E2B, CDK11B, LSG1, GAS2L1, DHX40, AXDND1, EIF4A1, RBM27, KLHL8, FSCN1, SUMF1, POC1B, ZNF830, GJD4, P2RY1, GRIPAP1, URGCP, EDC4, IFT122,
RNF216, C2CD5, CWC25, ZCCHC4, KIFAP3, RNU12, MED9, TRIM52, VPS25, RRS1, TMC7, RNF141, SNORD60, PRXL2B, RPL23A, RAF1, TFAP4, CXXC1P1, MRPL52, TMEM101, MCCC1, ZBTB33, KRT8, MRPL12, TRIP4,
PKM, LZTFL1, RBBP5, DRAP1, CLIC2, KANSL2, ID1, TMEM18, BMS1P4, RBM33, LZTR1, TRMT5, GPATCH3, UTP14A, C1D, SAFB2, UQCRB, TSNAX, AUP1, RPL38, NUS1, POFUT3, IL4I1, KPNA6, MIR138-1,
PRIM1, TMEM59, MID1IP1, POU2F3, RBL1, MRPL35, CCRL2, VPS4B, COMMD4, CYP4V2, METTL2B, RPL29, YTHDC1, CLNS1A, CNNM2, TADA1, SRSF2, CLU, RMND1, ZNF846, ZC3H11A, DCTN5, EIF5, POLR1H, TRUB1,
ERI1, TSC1, SNRPE, NDST2, TIMM13, DZIP3, FRMD8, PHB2, UQCRH, ANAPC13, MITD1, RPS26, DDX18, TP53BP1, ZNF169, DNAJC1, ZNF384, GTF2B, ARL16, ANP32B, RPL13A, RIOK1, RNF207, ATG7, BCAS2,
EIF1AD, MRPL24, OTUD6B, TMEM41A, SRSF1, SLC36A1, MTERF4, PIH1D2, FAM124B, NEK2, MDM4, NLE1, HOXB9, MATCAP2, TMEM128, RPS9, MAP1LC3B2, MIR3655, BACH2, FANCD2, GGA2, RPL9, INO80D, GSR, TM2D3,
NXF1, RAD52, ZNF234, NFAT5, SMU1, TOB2, SLC38A6, FNTB, HELQ, GTPBP4, TCEANC, PIM2, DPP3, EIF4EBP3, PDE12, CCDC87, RNU11, SYNJ1, DCUN1D5, STAT1, EARS2, ELOVL6, DDX47, RAB6A, AHSP,
SSNA1, ACSL3, RWDD2B, NDUFA2, PSMC1, MMAA, RPL41, PRPS1, METTL5, PIGL, ZNF92, CDC37L1, FOS, ATL3, GYPB, KDM5C, XRCC5, CKAP5, RNPC3, MAGOHB, ACTR3, IL20RB, CBFA2T3, SEM1, DYNLT2B,
MED4, KIF2C, CALHM5, MRPS14, PNPT1, UBALD1, CHAC2, SDHAF2, SPI1, RANBP3, NEURL2, POLR1C, DDX39A, SNHG11, SYP, COX7A2, DNAJB9, CSPP1, ABLIM3, KIF18A, KBTBD6, KIF14, CTDSPL2, ACAD9, EDN1,
SAP30BP, ZNF335, ZNF35, SRP19, RBM26-AS1, ZNF518A, MARCHF7, ADSS2, POLR3D, E2F4, BCDIN3D, YWHAZ, UQCRQ, SNX19, YBEY, RPS2, RBKS, MARS1, RPL5, HSPE1, RPS10, CCDC180, SLC9B1, RSL24D1, AFG1L,
RPL4, GYPE, LUC7L3, AIMP2, GDF2, FOXRED1, TTC3, GOPC, SLC19A2, GCLC, APEX1, ZNF148, GGA1, TCTA, ERBB3, SLC35B2, PRICKLE3, N4BP2L2, DSTYK, CCNK, BBS1, ZNF490, MAD1L1, NSFL1C, PRPF19,
ZNF652, PHC3, KRR1, ZNF675, TIMM9, RPL37A, CHTOP, BOLA3-DT, TMEM106C, RANBP2, BSCL2, HACE1, POC1B-GALNT4, RHCE, NDUFS3, SNX14, SRBD1, FH, OTUD5, MDH2, CCT4, ZNF143, MRPS18C, NAA38, CAD,
ESF1, USE1, HBS1L, KIF3A, FBXO6, FBXL9P, ANP32E, METTL15, HIBADH, GADD45GIP1, CTCFL, MMP19, POM121, FAM120B, LIAS, PRECSIT, RPS15, LAGE3, CENPW, ECI1, PPP3CC, BCL6, LONP2, TSEN2, TIPRL,
MIMS1, RCC1L, VPS33B, PAN2, HMGN3, FANCC, MRPL21, SMG8, RUSC1-AS1, SCAMP3, MYCBP2, RNMT, MIR1538, ICE2, GGCT, HSF2BP, FKBP9, ZNF408, ZNHIT6, RHAG, MCEE, FKBP14, ZMAT1, ZDHHC4, MTG1,
COIL, ERCC6, GABPB1, NAT10, TRAF6, TPK1, PSMD9, CCT5, DRG2, ZBED5, CDK7, TESMIN, JMJD8, HEATR1, METTL14, RWDD3, RSAD1, DDX54, PGRMC1, NQO1, INPP5B, TRMT1, CSNK1A1, MOGS, PRMT7,
SPRY4, MAP3K20, TSEN15, KCTD11, SLC30A7, GORAB, DKKL1, HACL1, SYCE2, ZNF628, YKT6, ENDOG, CCAR2, PPIB, METTL9, ELP4, GINS1, ZNF564, PARL, BUB1, ACTR1A, COG7, UNC45A, BRCA1, RNF7,
NOB1, TBC1D12, MCTS1, FBXO34, DCTN6, LTV1, IGHMBP2, GYPA, TCP11L1, ALKBH2, STAG3L4, ZNF696, ERLIN2, TRAPPC4, ATP6V0D1, EEF1AKMT2, NDUFA1, EXOC2, NPLOC4, SF3B1, SNRPD1, CTDSP2, TSC22D4, EIF4G2, MED18,
UBE2D2, PPP2CB, STAG2, PTRH2, FANCB, ATXN7L3B, RPL3, ZER1, ALG10, AP3M1, TLCD1, COX7B, TROAP, TMED2, MAGOH, ASPM, PAK1, SLC30A6, SLC33A2, PILRB, DCAF16, SLU7, ENTR1, WTAP, RPSA2,
KEAP1, ASXL2, ATP6V1H, HSD17B11, TAF1A, SNF8, RHBDD1, MARCHF3, PDE8A, ITM2A, PIR, ZNF224, GBA1, LRIG2, RPS15A, NAT8B, THADA, AARS2, NOL11, ORC1, PSMA4, SMARCD2, KNL1, POLR2J4, MTR,
RPLP0, RPL39L, HNRNPF, PIGT, RCE1, CMC1, TEF, NSMCE2, BRD8, WDR24, PRPF31, RFT1, NAPA, TUFM, ADAT1, ABCB6, ABCA17P, RBM8A, RPS20, LRRC27, MMACHC, EED, GUSB, ERCC5, ZKSCAN8,
CCDC163, AFMID, HERPUD2, TMEM79, EIF3G, PEX13, SNHG15, SLTM, CTNNB1, DDX59, RPL22, SNHG20, CCNDBP1, PROCA1, COA3, DMAP1, FLT3LG, ZNF611, OIP5, PUM3, TLE3, YTHDF2, RRP15, ATP5MK, IBA57,
PPIL2, GTF2H3, VTN, CD3D, RARS2, SYS1-DBNDD2, NOA1, AQP8, PRIM2, PRPF38B, MRPS16, CLCN7, WDR75, VPS37B, CTR9, FOSL2, MARCHF8, DFFA, RPF2, FAU, MXI1, DELE1, LMOD1, RBM14-RBM4, GTSF1,
CCDC97, TBL2, KMT5A, RNF113A, BPNT1, LEMD2, MIR4706, ABT1, PRR13, ATG9A, TBCD, ATG12, NFKBIZ, HMGXB4, COX16, JPT1, TRIP11, GPCPD1, VTRNA2-1, COASY, MKNK1, WARS2, SRRM3, TFIP11, SUPT7L,
ZNF641, ATP6V1E1, RSPH3, ZNF684, METTL6, RNF145, IFITM2, OBI1, RBBP4, ZMYM1, ETAA1, RPL27, COMMD2, KBTBD4, MIR4252, OAZ1, E4F1, NCAPH2, HMOX2, SINHCAF, FDX2, ISG20, ATAD2B, KIF11, TK1,
IPO9, METTL3, PARN, ZNF562, GRWD1, EIF4E2, TMEM126A, NUDT5, RPS3A, UBE2F-SCLY, EXD2, POLR2B, PPAT, STEAP1, LAS1L, IPO4, NSUN5, SAFB, ADK, PROSER1, DDX55, KIF23, ADAM17, TMT1B, TOR1A,
ATF6B, FEM1A, CPSF4, XYLB, TMEM129, RNFT2, SMG5, FASTKD4, ACOT13, UBXN4, COXFA4, HIBCH, THAP2, EXD3, CUL2, STX18, TMSB10, TSFM, PPP2R3C, LIG3, MTCH2, RPTOR, TFAM, PRMT5, DBF4,
IGF1, PDCD7, OGG1, SAGE1, MOB3A, EXOSC8, ARF1, CCNC, SNX13, PRKCSH, SF3B3, PRPSAP1, CNPY4, PTCD2, DBF4B, ZNF239, TDRG1, SYNRG, GPBP1, UBE2A, HINT3, PLVAP, SLC7A6OS, GGACT, GOLGA2,
RECQL5, NCAPG, WDR19, SFSWAP, TBCE, NAF1, BLOC1S1, ABI1, EPB42, CCT8, RABGGTB, MAT2B, SERPINB1, AARS1, CTU2, CDK11A, POLE4, SLC25A5-AS1, TAMM41, GRPEL2, SSR1, CA8, TSN, POLK, CCDC150,
ZNF282, PDCD2, ZNHIT2, PRDX2, CEP120, ASCC3, RABGGTA, EPOR, MRPS31, NDC80, NR4A3, PRKAB2, GNPDA2, PCOLCE, ZNF501, MAP3K7, CENPM, G6PC3, TRIP6, TCEA1, DPH7, CCT6B, CDK12, GNB1L, CHMP2A,
SNX5, COXFA4L2, ACTR6, IRAG1-AS1, SRFBP1, ADGRG7, RPGR, NDC1, QTRT2, ZDHHC17, MRM2, GSTA4, ACBD5, ECD, AIP, HMG20A, SLC35B3, CASP7, ZNF175, RPL14, SLC7A5P2, ANGEL2, PLPP6, DDHD2, CCDC80,
ELP3, OMA1, COA7, UGP2, ATR, IFI16, PLPBP, CNOT10, ARPC1A, THUMPD1, HSD3B7, RPS6KC1, EEF1B2, RPS19, SNRPB, MIR320A, ITGB1BP1, ANAPC16, SLC25A40, RPL26L1, GADD45B, TTC14, SLC30A5, IPPK, HAGH,
MED1, AAGAB, HEPH, CAPN1, GATB, MED23, H2BC17, IDI1, THUMPD3, PLEKHF2, FAHD1, H2AX, RAB14, UBE2V2, COX8A, MCM10, SPC25, OSGEP, CLTB, COPS4, FADD, NDUFA13, ZNF843, TRAPPC12, RPS7,
TBC1D19, CYB5R4, DBT, MRPL39, PKN3, NOP2, SDHC, WDR89, POLE, COX7C, BYSL, FAM111A, ZSCAN9, CCNA2, SKIC3, MORF4L2, GHRL, MRPS35, PON2, EIF3M, GORASP1, MPV17, EIF2S2, NUFIP2, TGFB2,
MFAP1, LATS2, ZNF354A, AURKAIP1, ARMC1, LINC01530, SLC45A4, ZNF593, EIF3E, CELA2A, ADD2, NDUFAF1, TADA3, GOT2, RPAP3, WDR11, TPD52L2, METAP1D, ADIPOR1, NCAPG2, HDAC1, RPS6, STARD7, PMPCA, EMC4,
EAF1, SNHG7, SDSL, RABGEF1, RPL37, TRIAP1, BTD, WASHC2C, FBXO28, NUP160, FAM149B1, DPP9, UBE2D4, UBASH3A, BCL2L1, NDUFAB1, ATP13A1, ZNF16, RPS4X, PPIH, PEX16, PABPC4, BCAT2, LTO1, STX18-AS1,
MIR4757, HARS2, DDA1, GFM2, RPL34, H2BC21, UTP3, GFI1B, HARS1, ZFC3H1, RPL24, MZT1, STYXL1, SLC25A16, APOO, MPHOSPH10, TGOLN2, CDKAL1, ABCA11P, ZNF215, ZFP69B, GALNT4, DOP1A, TMPRSS11F, FTO,
DSCR8, ASAH2B, ANKRD13C-DT, TNFRSF21, SEC14L1, NSL1, ZRANB2, NELFA, XPC, TRIM6, PCYT1A, SOD1, PAXBP1-AS1, THSD1P1, UBA5, LMNB1, UBXN8, UBA6-DT, LIPT1, BBS10, HSPB1
